Relations of Homo sapiens KCTD19 in curated interaction databases, through Pathway Commons

KCTD19 interacts with CCDC33 (BioGRID) [PMID 25416956]; DCAF6 (BioGRID) [PMID 36688959]; ECT2L (BioGRID) [PMID 33961781]; KCTD15 (BioGRID) [PMID 33961781]; TRIM31 (BioGRID) [PMID 34650049]; ZSCAN22 (IntAct/BioGRID) [PMID 32296183].